Set: chemical synaptic transmission
Species: Homo sapiens
Database: Harmonizome dataset GO Biological Process Annotations 2025
Link: http://amigo.geneontology.org/amigo/term/GO:0007268
Set type: biological process
Association: gene-biological process associations from curated gene annotations
Measurement: association by literature curation

Genes (261):
AKAP5 AKAP9 AMPH APBA1 APBA2 APBA3 APOE APP ATXN3 BRSK1 BSN CACNA1A CACNA1B CACNA1E CACNB1 CACNB2 CACNB3 CACNB4 CBLN1 CBLN2 CD200R1 CDK5 CHRFAM7A CHRM1 CHRM2
CHRM3 CHRM4 CHRM5 CHRNA1 CHRNA10 CHRNA2 CHRNA3 CHRNA4 CHRNA5 CHRNA6 CHRNA9 CHRNB1 CHRNB2 CHRNB3 CHRNB4 CHRND CHRNE CHRNG CNIH2 CNIH3 CORT CPLX1 CRH CRHBP DBH
DHX34 DLG1 DLGAP1 DLGAP2 DOC2A DRD2 DRD4 DRD5 DTNA DVL1 EXOC4 FCHSD1 FCHSD2 GABARAP GABBR1 GABBR2 GABRA1 GABRA2 GABRA3 GABRA4 GABRA5 GABRA6 GABRB2 GABRB3 GABRD
GABRE GABRG1 GABRG2 GABRG3 GABRR1 GABRR2 GABRR3 GAD1 GAD2 GALR3 GIPC1 GLRA1 GLRB GPR176 GPRIN1 GRIA1 GRIA2 GRIA3 GRIA4 GRID1 GRID2 GRIK1 GRIK3 GRIK4 GRIK5
GRIN2A GRIN2B GRIN2C GRIN2D GRIN3A GRIN3B GRM1 GRM2 GRM3 GRM4 GRM7 HAP1 HAPLN4 HCRT HCRTR1 HOMER1 HRH2 HRH3 HRH4 HTR1A HTR1B HTR1D HTR1E HTR1F HTR2A
HTR2B HTR2C HTR3A HTR3B HTR3C HTR3D HTR3E HTR4 HTR5A HTR6 HTR7 KCNC4 KCND2 KCND3 KCNIP1 KCNIP2 KCNK3 KCNMB1 KCNMB4 KCNN1 KCNQ2 KCNQ3 KIF1B KIF5A LIN7A
LIN7B LIN7C LLGL1 LPAR3 MAPK1 MINK1 MPP2 MPP3 MPZ MTNR1B MYCBPAP NAPB NAPSA NLGN3 NPBWR1 NPFF NPPC NPTX1 NPTX2 NPY NPY5R NQO1 NRXN1 NRXN2 NSG1
NTSR1 OMP OPRK1 PAFAH1B1 PCDHB10 PCDHB11 PCDHB13 PCDHB14 PCDHB16 PCDHB2 PCDHB3 PCDHB4 PCDHB5 PCDHB6 PCDHB9 PDE7B PDLIM4 PDYN PDZD11 PENK PLP1 PNOC PPFIA3 PRG2 PTCHD1
PTEN PTPRN2 PXMP2 RAPSN RIC3 RIMBP2 RIMBP3 RIMBP3B RIMBP3C RIT2 RPS6KA1 RPS6KA2 RPS6KA3 SCN2B SDCBP SH2D3C SHISA6 SLC12A4 SLC12A5 SLC12A6 SLC12A7 SLC17A6 SLC17A7 SLC17A8 SLC18A2
SLC18A3 SLC1A1 SLC1A2 SLC1A3 SLC1A4 SLC1A6 SLC32A1 SLC5A7 SLC6A1 SLC6A2 SLC6A5 SNAP25 SNAPIN SNCA SNCB SNCG SNPH SPG11 SST STAC3 SYN1 SYN2 SYPL1 SYT1 SYT10
SYT3 SYT5 SYT6 SYT9 TH TSPOAP1 UNC119 UNC13A UNC13B UNC13C UTS2
